Organism: Homo sapiens
Source: Alliance of Genome Resources disease annotations
Evidence codes: IAGP association of genotype and phenotype; IEA electronic annotation; IEP expression pattern

Associated genes (5):
- TLR2 (toll like receptor 2): marker, IEP PMID:18398706; IEP PMID:20012880 | implicated via orthology, IEA based on Tlr2 (Rno)
- IL6 (interleukin 6): implicated, IAGP PMID:22503230
- TREM1 (triggering receptor expressed on myeloid cells 1): marker, IEP PMID:26963514
- TLR4 (toll like receptor 4): marker, IEP PMID:18398706; IEP PMID:20012880 | marker via orthology, IEA based on Tlr4 (Rno) | implicated, IAGP PMID:24074256
- NLRP3 (NLR family pyrin domain containing 3): implicated, IAGP

Further genes annotated to more specific terms (15):
- APOE (apolipoprotein E)
- CCR5 (C-C motif chemokine receptor 5)
- DDR2 (discoidin domain receptor tyrosine kinase 2)
- FGF2 (fibroblast growth factor 2)
- FLT1 (fms related receptor tyrosine kinase 1)
- GJB2 (gap junction protein beta 2)
- IL1RN (interleukin 1 receptor antagonist)
- ITGAV (integrin subunit alpha V)
- MUC16 (mucin 16, cell surface associated)
- MUC4 (mucin 4, cell surface associated)
- MUC5AC (mucin 5AC, oligomeric mucus/gel-forming)
- PAX6 (paired box 6)
- SERPINF1 (serpin family F member 1)
- TNF (tumor necrosis factor)
- TNFAIP6 (TNF alpha induced protein 6)

Disease: keratitis
A corneal disease that is characterized by inflammation of the cornea.
Identifier: DOID:4677
Synonyms: keratitides
Parent terms: is a corneal disease
Child terms with annotated genes: herpes simplex virus keratitis (3); autosomal dominant keratitis (2); corneal neovascularization (8); corneal ulcer (3); Keratitis-Ichthyosis-Deafness Syndrome (1); keratoconjunctivitis (6)
